# Gamma/Delta T cells, lymph node

Organism: Homo sapiens
Source: Human Reference Atlas ASCT+B tables
Organ: lymph node
References: Sant S, Jenkins MR, Dash P, Watson KA, Wang Z, Pizzolla A, Koutsakos M, Nguyen TH, Lappas M, Crowe J, Loudovaris T, Mannering SI, Westall GP, Kotsimbos TC, Cheng AC, Wakim L, Doherty PC, Thomas PG, Loh L, Kedzierska K. Human ?? T-cell receptor repertoire is shaped by influenza viruses, age and tissue compartmentalisation. Clin Transl Immunology. 2019 Sep 23;89:e1079. https://doi.org/10.1002/cti2.1079. PMID: 31559018; PMCID: PMC6756999.; https://doi.org/10.1002/cti2.1079

Gene markers (4):
- CD3D (CD3 delta subunit of T-cell receptor complex)
- ID2 (inhibitor of DNA binding 2)
- KLRD1 (killer cell lectin like receptor D1)
- TRDC (T cell receptor delta constant)

Protein markers (2):
CD3+, TCRgamma/delta+

Located in: Paracortical Cord
